# supportive connective tissue

Organism: Homo sapiens
Source: Harmonizome dataset TISSUES Text-mining Tissue Protein Expression Evidence Scores
Set type: tissue
Association: protein-tissue associations from automated text-mining of biomedical literature
Measurement: association by text-mining

Classified as supportive connective tissue are bone, osseous tissue, that makes up virtually the entire skeleton in adult vertebrates and cartilage makes up virtually the entire skeleton in chondrichthyes. In most other vertebrates, it is found primarily in joints, where it provides cushioning. (BRENDA Tissue and Enzyme Source Ontology, BTO_0004568)

Genes (225):
TNF IFNA1 TNFRSF1A AHCY TOR3A RIPK1 IFNA4 LTA RNASEL LARP1B MYO18A IFNB1 CD3D BECN1 PLA2G4A KRI1 NR3C1 PLEKHF2 TNFRSF1B EIF2S1 CDHR5 IRF1 NGF MAK16 IL6
IL1B PGLYRP1 AHCYL2 IFNAR2 NOS2 JUN CASP8 MMD MAP3K5 NFKBIA IFNAR1 CASP3 PGAM5 AHCYL1 IFNA2 TRADD IFNA21 DHX58 CTSL HSPA4 IFNA17 TK1 SNIP1 CRYAB TGFB1
DNASE1 GLRA1 GIN1 PPID APBB2 ALB PARP1 GABARAP RIPK3 BAX AXIN1 MAPK9 OPN1LW PIBF1 OPN1MW2 NLRP2 OPN1MW MTBP RCN1 FN1 TSPO LCN1 IRF2 CISD1 CDH13
HIVEP3 TNKS TFAP4 AP1M2 IFI35 IL1A SOD2 ODC1 AP2M1 ZHX2 USP26 IGHV3-30 TP53 IFNA8 CAT ASAH1 OR2AG1 HTR1B EIF4B KAT5 FKBP4 SLC2A1 DPEP1 ANXA5 IL2
IRAG1 MLKL RNASEH2A HLA-B MMP9 NLRP6 FOS PEBP4 GRAP CSF2 BCL2L1 LPA FASLG PLEKHF1 PLEKHG5 SLAMF7 GNAI3 SELPLG JAK1 LMO3 APBB1 MAPK14 WWOX IFNG PIGG
TOP1 SRC CCL1 ADK CASP9 LPO CELA2A CTSB AKT1 ACD C1QTNF12 EIF5 ATG5 TNFRSF11B INS TNNT3 EFNA4 EPHA8 NLRP3 GUSB NCOA2 PIKFYVE MNT BMP3 SUPT20H
MGAM PTPRM CLIC4 RGPD3 SMPD1 NDUFA13 RGS19 HTR1D PKM TNKS2 NGFR ACADM ATF2 CXCL8 ABCA7 FGF2 PDIA6 BRD2 GJA1 TREM1 GABRD HMOX1 ENGASE PLA2G1B PDZD2
TUBB PANX1 IL17RA AMELY IFNGR1 TBPL1 AMELX EEA1 TMOD1 STAT2 SLC15A4 CERK LECT2 IFT122 BCL2 EBF1 PRSS50 DDX5 PANX2 DNAH8 SLC5A7 GPX4 LMO1 XPR1 SOCS5
CD40LG C1QB BMF ATP5F1B RENBP FECH CALCA NLRP1 HMBS CAST IL6R BEAN1 GYS1 TXN MAP2K3 TLR4 LGR5 ALPG ALPL ALPP DUOXA1 GSTM1 GFER ADAM19 TPR
